Organism: Danio rerio
Source: FishEnrichr library GO Biological Process 2018
Set type: genes annotated to a Gene Ontology biological process

Genes (14):
atp1a1a, atp1a1b, atp1a2a, atp1a3a, atp1b1a, atp1b1b, atp1b2a, atp1b2b, atp1b3a, atp1b3b, atp1b4, atp6ap1b, atp6v1aa, tmprss3a

Set: cellular monovalent inorganic cation homeostasis (GO:0030004)
